Organism: Bos taurus
Source: Gene Ontology annotations
Aspect: biological process
Evidence codes: IEA electronic annotation; ISS sequence or structural similarity

Genes annotated directly (3):
- HYAL2 (hyaluronidase 2): involved in, ISS
- HAS2 (hyaluronan synthase 2): involved in, ISS
- AVPR2 (arginine vasopressin receptor 2): involved in, IEA; ISS

GO term: renal water absorption
A renal system process in which water is taken up from the collecting ducts and proximal and distal loops of the nephron. In non-mammalian species, absorption may occur in related structures.
Identifier: GO:0070295
Synonyms: nephron water absorption; renal water reabsorption
Parent terms: is a renal water transport; is a renal absorption
